Disease: abetalipoproteinemia
Species: Homo sapiens
Database: Rat Genome Database disease ontology annotations
Description: A hypolipoproteinemia that is characterized by an inability to fully absorb dietary fats, cholesterol and fat-soluble vitamins, has material basis in an autosomal recessive disorder of lipid metabolism that has material basis in mutation in the microsomal triglyceride transfer protein that catalyzes the transport of lipids and is required in the secretion of BETA-LIPOPROTEINS.
Identifier: DOID:1386
Synonyms: ABETALIPOPROTEINAEMIA; ABL; Bassen Kornzweig disease; Bassen Kornzweig Syndrome; betalipoprotein deficiency disease; betalipoprotein deficiency diseases
Parent terms: is a autosomal recessive disease; is a hypolipoproteinemia; is a hypobetalipoproteinemia; is a acanthocytosis
Child terms with annotated genes: Wolman Disease with Hypolipoproteinemia and Acanthocytosis (1); Abetalipoproteinemia Neuropathy (1)
Evidence codes: EXP inferred from experiment; IAGP association of genotype and phenotype

Genes annotated directly (1):
- MTTP (microsomal triglyceride transfer protein): EXP from CTD; IAGP from ClinVar; IAGP from OMIM; 15 more

Further genes annotated to more specific terms (1):
LIPA
